GO term: carbohydrate derivative biosynthetic process
Species: Escherichia coli K-12
Database: Gene Ontology annotations
Description: The chemical reactions and pathways resulting in the formation of carbohydrate derivative.
Identifier: GO:1901137
Synonyms: carbohydrate derivative anabolism; carbohydrate derivative biosynthesis; carbohydrate derivative formation; carbohydrate derivative synthesis
Parent terms: is a biosynthetic process; is a carbohydrate derivative metabolic process
Child terms with annotated genes: aminoglycan biosynthetic process (45); glycoprotein biosynthetic process (1); lipopolysaccharide biosynthetic process (58); nucleotide-sugar biosynthetic process (22); colanic acid biosynthetic process (20); enterobacterial common antigen biosynthetic process (14); glycolipid biosynthetic process (22); glyceraldehyde-3-phosphate biosynthetic process (1); glycerol-3-phosphate biosynthetic process (1); amino sugar biosynthetic process (8); deoxyribose phosphate biosynthetic process (12); ribose phosphate biosynthetic process (53); lipooligosaccharide biosynthetic process (22); glycosyl compound biosynthetic process (12); D-glycero-D-manno-heptose 7-phosphate biosynthetic process (1)
Aspect: biological process
Evidence codes: IEA electronic annotation

Genes annotated directly: involved in, IEA (5):
- glmS (L-glutamine--D-fructose-6-phosphate aminotransferase)
- kdsB (3-deoxy-manno-octulosonate cytidylyltransferase)
- murG (N-acetylglucosaminyl transferase)
- rfbB (dTDP-glucose 4,6-dehydratase 1)
- rffG (dTDP-glucose 4,6-dehydratase 2)

Further genes annotated to more specific terms (214):
acpP, add, adk, alr, amn, apt, arnA, arnB, arnC, arnD, arnE, arnF, arnT, atpA, atpB, atpC, atpD, atpE, atpF, atpG, atpH, carA, carB, cdd, cpsB,
cpsG, cyaA, dacA, dacB, dacC, dacD, dcd, ddlA, ddlB, dgt, dut, eptA, eptB, eptC, fabZ, fcl, fliI, frlB, ftsI, ftsW, galE, galF, galU, glf, glmM,
glmU, gmd, gmhA, gmhB, gmk, gpp, gpsA, gpt, gsk, guaA, guaB, guaC, gutQ, hldE, hpt, ispU, kdsA, kdsC, kdsD, ldtA, ldtB, ldtC, ldtD, ldtE, lpoA,
lpoB, lpxA, lpxB, lpxC, lpxD, lpxH, lpxK, lpxL, lpxM, lpxP, lpxT, manA, mcbA, mepA, mipA, mltG, mpl, mraY, mrcA, mrdA, mrdB, mreB, mreC, mreD, mtgA,
murA, murB, murC, murD, murE, murF, murI, murJ, nagB, ndk, nrdA, nrdB, nrdD, nrdG, opgE, pagP, PBP1Balpha, pbpC, pgpB, phnN, prs, purA, purB, purC, purD,
purE, purF, purH, purK, purL, purM, purN, purT, purU, pyrB, pyrC, pyrD, pyrE, pyrF, pyrG, pyrH, relA, rfaD, rfbA, rfbC, rfbD, rfbX, rffC, rffH, rffM,
ribF, rodZ, spoT, tdk, thyA, tmk, tpiA, ubiX, udk, udp, ugd, upp, waaA, waaB, waaC, waaF, waaG, waaJ, waaL, waaO, waaP, waaQ, waaS, waaU, waaY,
waaZ, wbbI, wbbJ, wbbK, wcaA, wcaB, wcaC, wcaE, wcaF, wcaI, wcaJ, wcaK, wecA, wecB, wecC, wecE, wecF, wecH, wzb, wzc, wzxC, wzxE, wzyE, wzzB, wzzE,
xdhA, xdhB, xdhC, yaeI, ycfT, ydcK, yedP, yfbR, yghR, yghT, yhbX, yhhQ, yiaT, ypdI
